arrhythmogenic cardiomyopathy with wooly hair and keratoderma
Homo sapiens, GenCC gene-disease validity submissions

Identifier: MONDO:0011581

Genes (1):
- DSP (desmoplakin): moderate (autosomal recessive, Ambry Genetics); definitive (autosomal dominant, ClinGen) PMID:12373648 PMID:22240500; strong (autosomal recessive, Genomics England PanelApp); strong (autosomal recessive, Labcorp Genetics (formerly Invitae)) PMID:25227139; 2 more
